Set: Chills
Species: Homo sapiens
Database: Harmonizome dataset DisGeNET Gene-Phenotype Associations
Link: https://www.disgenet.org/browser/0/1/0/C0085593
Set type: phenotype
Association: gene-phenotype associations curated from genetic association studies
Measurement: genetic association by data aggregation from genome-wide association and other genetic association studies

Genes (34):
- ANK1 (ankyrin 1)
- ATE1 (arginyltransferase 1)
- CAT (catalase)
- CEBPZ (CCAAT enhancer binding protein zeta)
- CRP (C-reactive protein)
- DNAJB13 (DnaJ heat shock protein family (Hsp40) member B13)
- DNAJC1 (DnaJ heat shock protein family (Hsp40) member C1)
- DNAJC25 (DnaJ heat shock protein family (Hsp40) member C25)
- DNAJC25-GNG10 (DNAJC25-GNG10 readthrough)
- EPB41 (erythrocyte membrane protein band 4.1)
- EPB42 (erythrocyte membrane protein band 4.2)
- FBRS (fibrosin)
- FBXO2 (F-box protein 2)
- GYPC (glycophorin C (Gerbich blood group))
- HAVCR2 (hepatitis A virus cellular receptor 2)
- HSD11B2 (hydroxysteroid 11-beta dehydrogenase 2)
- HSP90AA1 (heat shock protein 90 alpha family class A member 1)
- ICE1 (interactor of little elongation complex ELL subunit 1)
- IFNA2 (interferon alpha 2)
- IFNG (interferon gamma)
- IL6 (interleukin 6)
- MT-CYB (mitochondrially encoded cytochrome b)
- MYB (MYB proto-oncogene, transcription factor)
- RAF1 (Raf-1 proto-oncogene, serine/threonine kinase)
- RBPJ (recombination signal binding protein for immunoglobulin kappa J region)
- RNASE3 (ribonuclease A family member 3)
- SLC17A5 (solute carrier family 17 member 5)
- SLC4A1 (solute carrier family 4 member 1 (Diego blood group))
- SOD1 (superoxide dismutase 1)
- SPTA1 (spectrin alpha, erythrocytic 1)
- SPTB (spectrin beta, erythrocytic)
- TNF (tumor necrosis factor)
- TTR (transthyretin)
- TUBA1B (tubulin alpha 1b)
